microRNA set: negative regulation of aldosterone biosynthetic process (GO:0032348)
Species: Rattus norvegicus
Database: miEAA, GO Annotations indirect mature

microRNAs (1):
- rno-miR-29a-3p
